Transcription factor: CREB3L4 (cAMP responsive element binding protein 3 like 4)
Species: Homo sapiens
Database: ChEA3 tissue library, breast
Content: genes co-expressed with the factor in samples of this tissue

Co-expressed genes (300):
SPDEF TSTD1 RUSC1 ICA1 XBP1 GPR160 FOXA1 ERBB3 ARFIP2 TRIM3 ABHD11 RGL2 SYNGR2 TMEM268 HOXC11 STARD10 SELENBP1 YIPF1 TTC39A TDRD5 CORO1B ERGIC1 ABCA3 TGFB3 METTL25B
EIF2B5 MLPH IDH2 CLK2 HID1 TSPAN13 SLC39A11 PYGO2 WBP1 ELAPOR1 C2orf72 CANT1 DLG3 RAB25 KRT19 KLHDC9 FAM174B HMG20B ADCY6 IQCE ZBTB42 MTERF2 MAGED2 NUDT16L1 VPS45
TMEM254 ENSA TJP3 STRA13 TMEM125 CYP2J2 PATZ1 RAB17 MTARC2 REEP5 PLEKHF2 MUC1 RAB3D FAAH TMEM141 JPT2 KAZALD1 MYB ACOT4 IRX5 GGCT AKT1 TCEA3 THNSL2 BNIPL
TSPAN15 ELL3 ZG16B ESR1 SLC35A1 DCXR SHTN1 P4HTM CTPS2 CISH LRIG1 RORC COG4 C11orf52 SYNE4 DNPEP DNALI1 ESRP2 ARHGEF38 DCAF8 ARHGAP8 ROGDI LTAP1 MOAP1 VPS52
PDCD4 KCTD3 EPN3 NIT1 EMP2 ATP2C2 GRHL2 CGN RABEP1 PGAP2 NHERF1 TMEM106C TBC1D30 PLEKHA6 DNAJC22 FAM120AOS REEP6 PBX1 MCCC2 BBS4 RHOB EFNA1 YBX2 TMBIM6 TMEM9
MAGEF1 GGT6 SLC2A10 ZNF239 PPP2R5A ATOSA STK36 HOXC10 RAB1B GOLT1A CERS4 FAM111A SURF1 SOX13 PPT1 DOP1B IFT140 ACVR1B PHKA2 HILPDA ZNF32 DEGS2 ATP5MC2 SMIM22 KATNIP
RP11-313P13.4 TM7SF2 CACNB3 LARGE1 CDC42SE1 ARSD ODR4 EFHD1 PPOX DNAJC12 SETDB1 TESMIN ARFGAP2 PAN2 RAB26 ATP6AP1 C17orf58 GATA3 PRR5-ARHGAP8 CACFD1 ARFGEF3 IFT27 TMEM184A C1orf115 FAAH2
SLC39A1 AP1M2 NUDT12 SLC29A2 PKIB BLVRB MRFAP1L1 TMED3 TRIM45 ZNF138 NHERF2 IFT43 UBL3 MCRS1 SLC19A2 P2RY6 IVD HOXC4 CKMT1B EPS8L1 PPM1H ENPP5 CSAD ATP6V1G1 NSUN7
PYCR1 BAMBI ZNF467 ZNF552 MYEF2 CCDC170 CYB561 PRR15L TC2N GLYR1 USP21 RAB6C CDC50B BIK DENND2D IQANK1 DRC4 ERI2 TMEM62 TMEM205 POLI TMBIM4 TKFC IRX3 TOB1
GSE1 CFAP44 NECAB3 DAP3 VAV3 MKS1 GPD1L ETNK2 PPP2R2C HAGHL RHOXF1P3 UFC1 ZNF680 AGR3 RARA COPG1 KLHDC2 AP1G2 MYO5C CRABP2 RAB11FIP4 NDUFB10 IL17RB HAX1 CPT1A
ZNF263 HDHD3 RAB40C CRNKL1 SERF2 GEMIN8 GORASP1 AGR2 GALNT6 COG2 ANXA9 BOLA1 SLC44A4 DYNLRB2 ANAPC7 PMVK FTCDNL1 LRRC1 GALNT7 TRAPPC6A NVL POLR2H ARHGEF16 FRAT2 CDK5RAP3
ALDH3B2 TMC4 ZBTB7B FANCF SNAPIN NBEAL2 ARRDC1 CHTOP POGZ PDXDC1 SEC16A YY1AP1 MB FLYWCH2 RP11-496H1.1 CKMT1A MTX1 FRG1FP RUSF1 SLC52A3 CCDC78 PYM1 GPHRB EPCAM TAPT1
